positive regulation of actin filament polymerization (GO:0030838)
Mus musculus, miEAA, GO Annotations indirect mature

microRNAs (104):
- mmu-miR-101a-3p
- mmu-miR-101b-3p
- mmu-miR-1195
- mmu-miR-124-3p
- mmu-miR-1251-5p
- mmu-miR-125a-3p
- mmu-miR-125a-5p
- mmu-miR-125b-5p
- mmu-miR-129-5p
- mmu-miR-132-3p
- mmu-miR-133a-3p
- mmu-miR-136-5p
- mmu-miR-143-3p
- mmu-miR-144-3p
- mmu-miR-145a-5p
- mmu-miR-149-5p
- mmu-miR-155-5p
- mmu-miR-15a-5p
- mmu-miR-17-5p
- mmu-miR-181a-5p
- mmu-miR-181b-1-3p
- mmu-miR-188-5p
- mmu-miR-1896
- mmu-miR-18a-5p
- mmu-miR-18b-5p
- mmu-miR-1904
- mmu-miR-1929-5p
- mmu-miR-1933-3p
- mmu-miR-194-5p
- mmu-miR-1955-3p
- mmu-miR-1958
- mmu-miR-19b-3p
- mmu-miR-212-3p
- mmu-miR-212-5p
- mmu-miR-21a-5p
- mmu-miR-223-3p
- mmu-miR-24-3p
- mmu-miR-297a-5p
- mmu-miR-29a-3p
- mmu-miR-29b-3p
- mmu-miR-29c-3p
- mmu-miR-301b-3p
- mmu-miR-3070-2-3p
- mmu-miR-3070-3p
- mmu-miR-3089-5p
- mmu-miR-3097-3p
- mmu-miR-3098-3p
- mmu-miR-30e-5p
- mmu-miR-31-5p
- mmu-miR-3102-3p
- mmu-miR-324-3p
- mmu-miR-329-3p
- mmu-miR-340-5p
- mmu-miR-344d-3p
- mmu-miR-344e-3p
- mmu-miR-344f-3p
- mmu-miR-3473c
- mmu-miR-3473d
- mmu-miR-34b-5p
- mmu-miR-351-5p
- mmu-miR-3572-3p
- mmu-miR-362-3p
- mmu-miR-362-5p
- mmu-miR-369-3p
- mmu-miR-370-3p
- mmu-miR-374b-5p
- mmu-miR-376c-3p
- mmu-miR-377-3p
- mmu-miR-384-3p
- mmu-miR-3967
- mmu-miR-3971
- mmu-miR-410-3p
- mmu-miR-465a-5p
- mmu-miR-465b-5p
- mmu-miR-465c-5p
- mmu-miR-466b-3p
- mmu-miR-466c-3p
- mmu-miR-466d-5p
- mmu-miR-466f-3p
- mmu-miR-466i-3p
- mmu-miR-466i-5p
- mmu-miR-466k
- mmu-miR-466l-5p
- mmu-miR-466p-3p
- mmu-miR-467f
- mmu-miR-5101
- mmu-miR-5121
- mmu-miR-541-5p
- mmu-miR-544-3p
- mmu-miR-590-5p
- mmu-miR-666-3p
- mmu-miR-669f-3p
- mmu-miR-674-5p
- mmu-miR-686
- mmu-miR-692
- mmu-miR-712-5p
- mmu-miR-717
- mmu-miR-741-3p
- mmu-miR-743b-5p
- mmu-miR-7a-1-3p
- mmu-miR-7a-2-3p
- mmu-miR-804
- mmu-miR-9-5p
- mmu-miR-99b-5p
